ARID1A (AT-rich interaction domain 1A)
Homo sapiens, ChIP-Atlas target genes

Method: ChIP-seq peaks within 5 kb of the transcription start site, averaged over public experiments; at most 1,000 genes are listed

Genes ranked by mean peak score (1000):
MTRNR2L1, NCOA3, BCAS4, FRG2C, DUX4, BCAS1, BANP, BMP7, TMEM205, CCDC159, RAB3D, CEP15, NIBAN2, TRIB1, RBBP8NL, FRG2, TXNRD1, SMARCD2, ENSA, VPS37C, PRKAG2, CD55, LSP1, GSN, MTRNR2L2,
MSH3, DHFR, CLDN9, MTRNR2L8, RARA, NBPF1, CAP2, S100A2, RGS3, STX1A, GTPBP6, SLC44A2, ZHX2, KRT18, SGK3, ESR1, PARD6B, SRI, ERCC1, ANKRD2, GREB1, CNOT3, IQANK1, USP32, PSCA,
ALDH3B2, GIP, SPRR2F, PLEC, FGF1, PPM1D, RARG, KRT80, TRIQK, ITPRIP, HDGFL3, SH3BP4, KRT8, GRHL2, BCAR1, CGN, CIB3, QSOX1, CDYL, SYBU, VGLL4, LIMA1, TET3, ARHGAP40, BFSP1,
FOXN4, TACC1, SALL4, EPS8, DNPEP, RPEL1, LFNG, KCNJ15, MYO6, ZMYND8, TES, TSKU, PLAAT2, CDS1, TPD52L1, SACK1H, SULF2, IFRD1, ANXA9, RAB15, CST6, SPINK1, TMEM94, BAIAP2, EPHB3,
SIDT1, RNF19A, SMYD3, PALLD, PLEKHG4, MACROD1, SEPTIN9, ZNF398, TMPRSS13, TUFT1, LMNA, CDH18, TCAF2, GSTP1, ZNF655, ITGB2, PCDH1, UPK3BL1, TNNT2, TRIM55, SCYL3, CALML5, MACC1, ESRP2, KRT7,
MPP7, LATS1, FHL2, UPK3BL2, ATOSA, SLC7A5, GNA12, PRICKLE2, MIDEAS, TPD52, NEBL, C19orf33, FBXL18, CFAP45, ITPKC, COQ8B, GNAS, RABGAP1, TOP6BL, ZNF367, MS4A7, FREM2, C2CD2, CERK, IGSF5,
MTMR11, ZP3, AHCY, SLC35A5, SLC37A3, SLC9D1, DCUN1D2, SUCO, UNC13D, CCN2, CD300LG, ADARB1, ATG3, PDZRN3, MICALL2, CACNG1, RANGAP1, LMCD1, IL27, CRYBG2, DYNLL1, SFXN2, ARL3, CSNK1A1, SVIL,
PKD1L2, YJU2B, SYNPO, CMTR2, EHF, ASB2, KRTAP3-1, TPCN1, MBNL2, C18orf63, RALGDS, TMEM9, SLC6A6, TTC23L, PLAU, NFKBIZ, GPD1L, TSPAN15, SRSF9, SYTL2, ARFGEF2, SGMS2, GET4, MYOG, CUEDC1,
RNF223, GBA1, VPS54, CRIP1, MLLT11, CDC42SE1, TAGLN2, RFFL, CXXC5, SIGLEC5, ZBTB7B, TGM2, VEGFC, BATF, UBA5, ACAD11, VAPB, PGS1, FBXO32, S100A16, CAST, LAD1, ADGRF4, TNFRSF12A, THOC6,
HCFC1R1, ID1, SLC11A2, ERP27, UFSP1, SPO11, S100P, GSR, BCL2L1, LY6D, PRDM4, ATP2A3, TANK, GTSF1L, SASH1, RASEF, ELF3, ARID3B, COL23A1, PALM3, TBC1D22A, ANXA2, ACHE, CLDN6, PRR15L,
CFDP1, HDAC7, DRAP1, C11orf68, KYNU, COMT, ZNF385A, EEIG1, CLIP4, RAPGEF1, ANKRD1, ACP3, INPP4B, UBE2H, PSG9, C8orf58, SH3GLB2, PRSS41, AFAP1, CYB561, DLX4, PRSS22, CCDC125, MYADM, SLC37A1,
TJP2, ADAMTS16, CERS2, ZMYND11, NPEPPS, CA11, ATP8B1, PDZK1, LOC389199, NOP53, TMEM184A, KRT3, PLEKHH2, KMT2E, MCAT, CLU, TENT5B, AHNAK2, ABCC3, IQSEC1, DGKD, AKAP9, HID1, ATXN7, RTN4,
PPFIBP2, KMT2A, NTSR1, SYT12, GLG1, SACK1A, ALDOA, PRSS8, TRIM37, PTPRE, NR2F2, SHISA9, SLC7A2, HEBP2, FHIP2A, NXNL2, C1QTNF6, HS3ST6, PEDS1-UBE2V1, PEDS1, TSPAN14, IGSF9, LSMEM1, SEMA3C, IKBKG,
SNAP29, PI4KA, SLBP, RIPOR3, SLC25A45, NCOA5, RXRA, RBL2, VIM, NEDD9, TFF1, TNRC18, PPP2R5E, ATP6AP2, ARPIN-AP3S2, ARPIN, TMEM87A, GANC, PICALM, HECTD2, NEK6, ERVW-1, OLFML2A, TNFRSF6B, USP3,
PIK3R3, TLE3, HIVEP2, ARHGEF6, PRRT1B, NAALADL2, PSMD7, NUF2, AP3D1, TRIM16L, GNAL, VIRMA, HDAC11, ZNF217, LIMK2, SLC38A2, PMEPA1, RAI1, PIK3C2G, VASN, MSANTD3, SPAAR, AMTN, UNKL, RERG,
CAB39L, RHBDF1, ERLN, MARCHF7, PHC2, TMTC2, PLEKHS1, CAPN2, MRPL45, NUAK1, KLHL5, TNFSF15, CCDC200, ELF1, DNMBP, NFYC, ZBTB43, PDE4DIP, RABGAP1L, CCDC33, SEMA3E, PGK1, BIRC7, S100A10, LY6K,
AQP5, HSPA5, TYW2, NOTCH3, EFR3A, RABL6, IDH2, TMEM40, CLCC1, NFKBIA, P2RX2, H3-3B, SNX16, TEX14, AKAP1, POLR2J3, SYDE2, FRMD4A, BEST3, STAT6, DDX42, CCDC47, LARP1, DSTN, FAF2,
FRMD8, PIP5K1A, SHCBP1L, ECH1, RNF224, CYSRT1, SLC35A3, LAMA3, ATXN1, DOCK6, TMED2, FURIN, GSG1, TBX2, PTPN14, FANK1, COTL1, SDC4, UNK, FOXJ3, COLEC12, UGT2B15, MAMDC2, PRRC2B, ABAT,
NBN, CTNNAL1, LSM14A, PTPA, CRAT, UXS1, SLC35E1, PHF2, ROPN1B, SSBP2, ACIN1, SNX8, RIMBP3C, POU5F1, SLC8A1, TOR1AIP2, SAR1B, LRATD2, SKI, SLC1A5, SPATA2, USP54, MTFR1, ANXA8L1, SATB2,
SLC34A3, DOT1L, AMN1, EDARADD, SRCAP, LOC730183, KHNYN, CBLN3, LYRM1, DCUN1D3, STAMBP, TMEM95, KCTD11, DCAF4, SYNJ2, WBP4, JPT1, CAPN11, AXL, PHACTR2, QRICH1, ANXA1, RGPD5, MITD1, KLF10,
ZNF76, LOXL4, ATP6V0A4, BCL2L13, CHPT1, ZYX, HROB, FAM131B, NAV2, MIOS, LTBR, ZNF341, TBL1X, BRIP1, PEAR1, CBLC, RGPD6, RGPD8, OTUD7B, GPRC5C, CLCN3, SPOP, SERTAD2, SLC39A1, RBM18,
MRRF, CREB3L4, CCDC88B, PERCC1, HEATR6, PKP4, CCDC148, AGRN, SHTN1, RCOR3, DGKZ, TMEM65, TMEM220, EIF4B, ECT2, BTG1, CRPPA, IER3, DOK7, PNPLA8, GSPT1, CRYBG1, GPC6, DDX5, PA2G4,
SLFN12, BCL9L, TEAD1, OSBPL2, MTUS1, EPB41L2, GSK3B, KALRN, WDR74, PPP1R12A, RC3H1, MDM4, PHACTR4, DGLUCY, PROM2, LATS2, KCNMA1, GPBP1, RAD23B, AHCYL1, PATZ1, CSK, NOLC1, FSCN1, GTF2IRD2B,
PKP2, HAPLN2, ZHX3, LYRM9, ERBB3, ZFP36, ZNF91, NOCT, FRAT2, HSPA4, ISG20, MED23, RIMBP3B, AHCYL2, SMAD3, TTC3, PIGP, CYP3A43, BCL6, FLOT1, EFS, SLC25A24, SCARB1, RABGEF1, SOCS5,
CLTC, GEMIN7, CTNNA1, VIPR1, BCAR3, CITED2, RAB11B, PIP4K2B, SH2D6, FTH1, NBEAL2, CCDC12, DST, KEAP1, MATCAP2, GNE, UPP1, HIVEP1, ODAD1, POLDIP3, BICD2, RNF220, ZNF296, UCKL1, PLA2G4E,
EFHC1, IRF2BPL, UHRF1, SMIM29, AMOTL2, NKIRAS1, PTTG1IP, ZBTB7C, TFAP2A, MT2A, TMEM168, GUCA2A, HRH1, HEXIM2, ZNG1E, DAGLB, DAPK1, ZBTB37, IBA57, ADGRG1, C1orf105, CCN5, LRRC37A3, SLC20A1, SHOC2,
BBIP1, TBX6, CARD19, RILPL1, FOSL1, EIF2B5, JUNB, BCAM, SLC35D4, TRAF4, ST6GALNAC4, CEACAM16, SUN1, AMBP, AVPI1, NFE2L2, ACYP2, EBAG9, PPP1R13L, POLR1G, CSF3R, MTHFD1L, SLC16A3, PTPN21, RBM47,
ANK1, U2AF2, SULT1A4, SULT1A3, SBNO2, DYNC2I2, RAB11FIP1, SAXO2, EFL1, PRDX1, DEAF1, VHL, ADGRE5, RRAD, XRRA1, SPCS2, THUMPD2, LGALS8, BRPF1, PKP1, ANLN, PIP4P2, SMAGP, FMN1, SRXN1,
TRIP6, S100A4, ACER2, ZFAND2A, LIMS1, KIAA1217, QTMAN, ELAC1, KPNA7, CDC50A, PUS10, APPBP2, PLPP2, CREB3L1, NRCAM, ZG16, SERTAD1, VAV3, SERTAD4, PTP4A1, POLE3, C9orf43, CCDC9, BMPR1B, TMBIM1,
PFDN4, SCAF1, RRAS, MAP2K3, ZFX, SERPIND1, DAP, KMT2C, DYNLT4, BTBD19, DCAKD, SORBS3, BAALC, SNX13, SLC19A3, NFIB, KLF4, SERPINA3, CPLX3, ADAP1, PPP4R3A, SIRT4, DENND3, CAPN13, NACA,
STXBP3, STK40, TWSG1, MCC, PDP1, FAM110B, RANBP2, HES1, ZNG1C, UTRN, LRP2BP, GEM, GPR84, NR1D2, GPR39, PPP4R3B, RASAL1, TMEM229A, RBPJ, RASA3, PRDM10, CACNA1H, SPATC1L, SLC25A25, IL1R1,
ATAD2, PEX13, NCK2, MYL12B, EHBP1, SHISA5, TP53BP2, HPD, MAP3K7CL, FRMD5, RABGGTB, SLC35F3, RP1, KLF9, RAPGEF3, MAZ, LRCH4, FBXO24, NQO1, ENO1, ADCY5, NIPSNAP1, TBC1D16, TLE1, ETFA,
LHPP, BOLA2, RGL1, TRA2B, PLEKHF2, ADAMTS12, PSMA1, ECHDC1, SPPL2A, ATF3, HNRNPF, ILF3, NPR3, CETP, NDST1, TRAPPC3, AHNAK, MARCHF10, BHLHE40, F2RL1, SSTR5, SLC4A8, PRPS1, COL18A1, CARTPT,
FBXO46, PLCE1, S100A3, HIPK4, PAX8, ARHGEF18, PAK1, DAAM1, TSPAN1, P3R3URF-PIK3R3, P3R3URF, SRSF1, GCNT2, ITPRID1, NUDT9, TMCC1, CRY1, STX16, MXRA8, OR10G2, SLC22A5, UPK3B, RFX3, EFNA1, LGR6,
DHRS3, LIPK, EPC1, STAT3, PREX1, SECISBP2, PRSS23, LRRC20, SLC25A29, PRKAB2, INF2, CACNA1I, DUSP1, CAVIN1, ZBTB38, ZNF862, INA, RFX1, GATA2, RBFOX2, CAMTA1, HDHD3, ECPAS, SPINT2, STK32C,
GFI1B, DYNC2I1, CCNT2, AGTPBP1, AFG3L2, MAB21L3, C1orf198, LENG1, DAPK3, ATRAID, EHD1, NOL3, FAAP20, SLC20A2, SLC5A6, SULT2B1, SKA2, PRR11, FGFR4, CSAD, DDX59, FAM187A, CFAP97D1, ZNF292, LOC102724265,
ARHGEF38, MTA3, HRCT1, CSDE1, DNAJB2, SCNN1A, GNG13, PDXDC1, MTF2, CLIC1, KDR, FAM110A, PCF11, ELAPOR1, LRRC27, EMP1, S100A5, TSPAN3, BOLA2-SMG1P6, HNRNPD, FBRSL1, LIFR, CRABP2, PDE8A, GPR37,
LRRFIP2, C14orf119, GPR107, MAFG, HDAC9, AFF4, AGPAT3, MTHFR, CLCN6, ZC3H6, BAHCC1, MDM2, ANK3, LPIN1, USP2, SKIL, CPSF4L, ABCC2, HIBCH, B3GALNT1, SLC3A2, MANBAL, FAM227B, DTWD1, DENR,
LRP10, FAM161B, COQ6, SERINC4, HYPK, TRMT112, PRDX5, MVB12A, ABCC1, KAT6A, ARAP2, ANAPC11, TMC1, ZNF507, ZNG1F, DYNLL2, MAPRE2, CHI3L2, TIGD6, HMGXB3, PNRC1, RIMS1, MACROH2A1, TRIOBP, PLD1,
ATP6V1E1, LPIN3, MRPS2, PIERCE1, ZFHX3, RIPOR1, ITGB1, PRDM11, G6PD, CSRNP1, NDRG1, ZNF24, ESRP1, SAA1, EIF4G1, DKK1, NT5C2, GPX4, PCNX4, STX10, HACL2, IER2, DUSP5, TRH, SMIM14
